NFYA (nuclear transcription factor Y subunit alpha)
Homo sapiens, ChEA3 tissue library, breast

Content: genes co-expressed with the factor in samples of this tissue

Co-expressed genes (300):
NUP153, XPO5, SRPK1, G3BP2, RNMT, ACTR2, UBQLN1, NUCLEOLIN, OCRL, RAPH1, ASXL2, SSR1, PICALM, SMIM13, MED14, TSLIG3A, ADAM17, ARCN1, PITPNB, SLC35B3, PPP3R1, DCAF1, ZFR, KDM1B, EIF4G2,
OTUD4, CD2AP, SERTAD2, FAM3C2P, CUL2, MAPK14, CUL1, C4orf46, WDCP, TRIP12, UBQLN2, KIAA0753, ZBTB33, TARDBP, PRPF8, ZNF146, ZNF697, YWHAQ, UBE2K, MED20, ATP2A2, ATP11B, CANX, HMGN4, POLR2B,
PIP5K1A, MMUT, UBR2, SCAF4, IPO7, FBXO30, BRPF3, USP14, GLO1, CCNJ, NUP205, COPB1, LAMP2, PIKFYVE, LIG4, HSP90AB1, RBM12, PUM2, DCAF12, ZNF184, SLC71A2, CLIC4, ALS2, USO1, MINPP1,
CALU, BYSL, RAB23, SLC71A1, ZNF318, ERLIN1, PPIL1, YWHAZ, MAPRE1, NUS1, OSBPL11, NIPA2, SMARCC1, SMARCAD1, MTNAP1, PHF6, ICE1, NCEH1, DDX3X, ZFP69B, PPP2R5D, CASK, YTHDF3, CUL3, OXSR1,
HS2ST1, RANBP9, TMEM263, LARP4, PRDM4, HNRNPU, LATS1, DNAJA1, SELENOI, ZBTB9, CEP170, FAM168B, CLDN12, SYPL1, CPOX, SLC7A1, KCNQ5, IMMT, NUP160, CLDND1, KLHL15, E2F7, MCMBP, YWHAG, TEAD1,
FAT1, TUBB, MSH2, ANOS1, JRKL, NOLC1, TFG, AFF4, NKRF, CKAP5, NFXL1, TPX2, SAP130, ATF2, RASA1, SMC3, RMI1, PPP4R1, EIF4G3, ZKSCAN8, CTPS1, PARP4, STAM, ARK2N, IQGAP1,
TP53BP2, SLC39A10, ATP2C1, UBA6, ZMYM1, UBE3C, CBLL1, ARL5B, TMED7-TICAM2, ZMYM4, BUB1, CDC50A, PKN2, GTF3C4, PLAGL2, MRPS10, LRP6, RNF34, ASS1P12, RNF111, SLC9A6, MMGT1, PATL1, RP11-598P20.3, SEC24A,
NUDCD1, ZFYVE9, ZSCAN9, PTPN11, CCT8, RFX7, HASPIN, PDZD8, NCBP1, CLIC1, MKI67, ITGB1, ABRAXAS2, HNRNPR, ABCF2, ENOPH1, LMAN1, NANP, STT3B, MASTL, BEND3, CDC7, CTTNBP2NL, STIL, PLEKHA8,
C21orf91, CRY1, TAF5, SPTY2D1, UBE2E1, SEC24D, MAGEE1, ZNF354C, ABCE1, SMARCA5, CHST11, RP11-453E17.3, RINT1, YES1, ZNF614, USP12, XRN2, ENC1, MSANTD4, ZNF322, MANEA, ENTPD7, ZNF317, VPS26A, ZFAND3,
PLK4, FOXJ3, TMED5, BLOC1S5-TXNDC5, KPNA4, ZDHHC6, CSNK2A1, UNC50, WAPL, FBXO28, PAQR3, AL109923.1, ERCC6L, ZFP91, LRRC40, AREL1, ARHGAP21, FMNL2, SLC30A6, FUBP3, PSMD2, TBC1D22B, NRDC, CHST10, BTBD3,
GTF2A1, ZNF507, PPAT, UBE4B, YWHAE, CSE1L, DHX15, ZW10, YOD1, HMGA1, RAB1A, TMEM131, AHCTF1, PAFAH1B1, USP24, PAPOLA, USP39, EXT1, SYNCRIP, NUP188, KIF4A, AC084219.2, TRIM32, PRNP, IPO8,
TVP23C-CDRT4, AC069282.6, XRCC6, CAPRIN1, NUP58, NUP98, EPG5, ZBED4, ZMPSTE24, GFM2, ARHGAP42, ATP10D, R3HCC1L, LSM12P1, SOAT1, CILK1, FAF2, E2F8, CKAP2, LRRC42, LMAN2L, DTL, PLAA, UBAP2L, GLS
